# Abnormal Lumbar Vertebrae Morphology MP:0003049

Organism: Mus musculus
Source: Enrichr library MGI Mammalian Phenotype Level 4 2024
Set type: genes associated with a phenotype
Resource: http://www.informatics.jax.org/

Genes (33):
- Axin1 (axin 1)
- Tbx6 (T-box 6)
- Nkx3-2 (NK3 homeobox 2)
- Gnai3 (G protein subunit alpha i3)
- Lrp5 (low density lipoprotein receptor-related protein 5)
- Lfng (LFNG O-fucosylpeptide 3-beta-N-acetylglucosaminyltransferase)
- Asap1 (ArfGAP with SH3 domain, ankyrin repeat and PH domain1)
- R3hdm1 (R3H domain containing 1)
- Tfap4 (transcription factor AP4)
- THUMPD3-AS1
- Sp8 (trans-acting transcription factor 8)
- Rbm22 (RNA binding motif protein 22)
- Fkbp8 (FK506 binding protein 8)
- Pax1 (paired box 1)
- Nacc1 (nucleus accumbens associated 1, BEN and BTB (POZ) domain containing)
- Dmrt2 (doublesex and mab-3 related transcription factor 2)
- Dact1 (dishevelled-binding antagonist of beta-catenin 1)
- Lrp6 (low density lipoprotein receptor-related protein 6)
- Sox11 (SRY (sex determining region Y)-box 11)
- Fat4 (FAT atypical cadherin 4)
- Mecom (MDS1 and EVI1 complex locus)
- Pyy (peptide YY)
- Slc6a5 (solute carrier family 6 (neurotransmitter transporter, glycine), member 5)
- Qrfpr (pyroglutamylated RFamide peptide receptor)
- Dchs1 (dachsous cadherin related 1)
- Zmpste24 (zinc metallopeptidase, STE24)
- Usp14 (ubiquitin specific peptidase 14)
- Igf2 (insulin-like growth factor 2)
- Hoxd11 (homeobox D11)
- Scube3 (signal peptide, CUB domain, EGF-like 3)
- Pcgf2 (polycomb group ring finger 2)
- Dll3 (delta like canonical Notch ligand 3)
- Tbx18 (T-box18)
